# 10-formyltetrahydrofolate catabolic process

Organism: Canis lupus familiaris
Source: Gene Ontology annotations
Aspect: biological process
Evidence codes: IBA biological aspect of ancestor; IEA electronic annotation

The chemical reactions and pathways resulting in the breakdown of 10-formyltetrahydrofolate, the formylated derivative of tetrahydrofolate.

Genes annotated directly (2):
- ALDH1L1 (aldehyde dehydrogenase 1 family member L1): involved in, IEA; IBA
- ALDH1L2 (aldehyde dehydrogenase 1 family member L2): involved in, IEA; IBA

Identifier: GO:0009258
Synonyms: 10-formyl-THF catabolic process; 10-formyl-THF catabolism; 10-formyltetrahydrofolate breakdown; 10-formyltetrahydrofolate catabolism; 10-formyltetrahydrofolate degradation
Parent terms: is a 10-formyltetrahydrofolate metabolic process; is a folic acid-containing compound catabolic process; is a dicarboxylic acid catabolic process
